Organism: Homo sapiens
Source: ChEA3 tissue library, liver
Content: genes co-expressed with the factor in samples of this tissue

Co-expressed genes (300):
GATA2, DMRTA2, GBX2, HOXA11, KRT81, RP11-546B8.6, MYPN, AE000658.25, L1CAM, LHX5, CDKN2A, TLX3, RP11-428O23.1, AVPR2, GRIN2D, LBX1, RAX, HOXA10, CDK5R2, RIMS4, ADAMTS18, NPY4R2, CBX2, RP11-350O14.18, RRP1B,
NPY4R, LMO1, BASP1, CITED1, GABRQ, NMNAT2, GPR156, CHRNA9, SHISAL1, APLN, PRPF8, TCOF1, PAX4, KCNJ12, RPS20P31, BHLHE23, AKAP12, SLC6A6, FOXM1, PWP2, MMRN1, FLNA, STXBP1, RAD51L3-RFFL, NUP188,
RSPH4A, HR, OLIG2, HOXC5, CYCSP6, PHF19, NONO, DCAF13P2, RP11-31H15.2, MGAT5B, DDX23, AKR1B1, TLE2, TMEM250, SIX2, HOXA9, AC024162.2, KIAA0319, CRYBA2, DLX3, BCAR3, SF3A1, EGFL7, YBX1, ADCY3,
CCDC140, ANKRD63, HNRNPAB, TXNDC5, USP5, LAMA4, CAD, RABL6, TKT, DPY19L2P5, PRKX, KMT5AP1, SPINK6, KRT9, EPHA8, FIBCD1, EPAS1, GCN1, CDC25B, HSPD1P16, UGT1A7, RP11-849F2.7, NCOR2, UNCX, LAS1L,
LRP8, OXCT1, BRPF1, CRIM1, RP11-989E6.11, PDGFRB, HOXD11, BARHL1, LARP1, ANKRD13B, MNX1, RP11-666O2.4, NPTX1, FOXO6, JPH3, AMTN, QSOX2, SNAPC1, NSUN2, PFAS, RP11-241M13.2, SLC7A5, RAD21, HOXC9, CTD-2161E19.1,
FOXL2, SEC16A, QRFP, PAX3, HCN2, PLCD3, CCDC77, SLC32A1, ZMYND19, EPHA5, GLCE, HOXC13, NUP210, STIP1, HPCAL1, HOXD8, CH507-42P11.8, LDHB, KIF7, PGAM5, DHX30, FEZF1, SMIM45, NOTCH1, RP11-718M20.5,
ABL1, PKN3, GSG1L2, R3HDM2P1, RPL8, PLOD2, PRDM12, DPYSL5, RP11-1H8.4, TINAGL1, SENP3, NELFB, POLR2A, NDOR1, PSMC3IP, NKAIN1P1, ARHGAP39, PRSS21, MYO10, RHOV, AC090094.1, LRFN4, GPRIN1, GEMIN4, HOXA6,
CHAF1A, SNRPCP1, WBP11, PRRC2B, GNG13, CH17-296N19.1, CDC6, WNT6, NKX3-2, TSSK5P, DLX1, RP1-290F12.3, GALNT6, FAM78A, PITX1, HCFC1, EFTUD2, PXN, NACC1, LY6K, TLE3, HOXA5, NOP2, HOXD3, MICB,
SPATS2, TEAD4, CAMSAP1, CTD-2135J3.4, FOXL2NB, RP1-85D24.1, IGFL1P1, ADGRG6, MPP2, DHX37, PNMA2, TWNK, ELF4, PDXK, PFN1, NT5C1A, HOXC6, RCC2, ENTR1, PSAP, ULK1, EIF5A, MYBBP1A, ALPG, DCHS1,
HASPIN, CLSPN, RASIP1, MCCD1P2, RTL6, LMNB2, MYOF, RP11-434D2.9, DNAH11, RRP1, CH17-8C20.4, GNAI2P2, EXOSC2, SNAPC4, S1PR3, FXR2, AK4P3, RP11-554D14.4, AP000705.6, ACVRL1, CTD-2571E19.3, PRKDC, TULP3, VWF, CCT5,
IRX4, PTPRU, U2AF1, RP11-161H23.10, CLCA2, FOXK1, PLCB3, PFKM, MAML1, CIZ1, DDX39BP2, CHRM4, PTBP1, WDR4, EIF4HP1, EPB41L3, RP11-752G15.4, MICALL1, RPS23P10, INCENP, KLHDC7B, PRRC2A, DYNC1H1, RP5-860F19.8, CEP55,
LRRC26, KRT7, FAM86LP, ATP1A3, PLXNA2, RP11-66N11.6, IRAK1, TRIM16L, CHD3, BMP6, CYP26C1, MSN, HMGXB3, C1QTNF6, UHRF1, CAV1, EDN1, NLGN3, AC073415.2, MMRN2, SPACDR, SH3GL2, CHAF1B, RPTOR, RP11-331F4.4

Transcription factor: NEUROG2 (neurogenin 2)
